CLPTM1 (Homo sapiens): relations recorded in MSigDB transcription factor motif sets

CLPTM1 has its expression controlled by E2F1; EGR1; EGR2; EGR3; ESRRA; KLF12; PAX3; SF1; SP1; TFDP1.